Transcription factor: ARID3B (AT-rich interaction domain 3B)
Species: Homo sapiens
Database: ChEA3 tissue library, adipose
Content: genes co-expressed with the factor in samples of this tissue

Co-expressed genes (300):
ATCAY, DNAAF1, CCDC200, NANOG, FAM221A, RP11-384K6.6, TRIM58, ZNF850, GPAA1P2, DRAXIN, HMGN2P46, IQANK1, RP11-192H23.4, SHISAL2A, TNR, ZNF793, RP11-586D19.1, GPR37L1, MUC22, C5AR2, RP13-726E6.2, ZNF726, SMIM31, ARHGEF39, BCAN,
SVOP, SRARP, CLN8, OPRD1, TSGA13, TZMP1, FRRS1L, GABRG3, MRPS17P1, DNAAF4, RP11-308D16.2, XKR7, RP5-1063M23.3, RP11-849H4.2, SLC44A3-AS1, SYNE4, AGO2, MSH5, BRD3OS, C15orf40, SCIMP, LINC01347, FER1L5, GRIP2, RP11-52B19.10,
SLC6A17, ZNF385C, XKR5, NBPF15, ERICH3, TNFSF14, OLA1P2, GRAMD4P3, LINC00680, MAPKAPK5, AC156455.2, MATN1, AC240274.1, TPTE2P2, LCN15, CHFR, TTC6, TPBGL, CTD-2311M21.2, GJB4, NYAP2, DFFB, LASP1NB, MUC5B, ZNF169,
FAAP24, ZNF19, ZNF785, YIPF4, SHISA6, DIPK1B, RUNDC3A, MYADM, AC005154.7, RP11-515E23.1, RGS8, GHRHR, RP11-507M3.1, CFAP92, RP11-291L22.9, GTF2IP12, CTXND1, RPL23AP87, SSPOP, SBF2, SLC68A1, ZC3H12B, DGKK, LRTM3, PPP2R2B,
LGALS9C, FAR2P1, PRMT2IP, RP11-677N16.1, SLC26A8, CFAP99, KCNQ2, DNM1P51, SNX29P2, SPDYE1, RP5-1059H15.1, SKINT1L, CYP17A1, RP11-353N4.5, WDR62, SYP, ACKR5, ANKRD20A5P, TP53TG3, CDHR2, NEURL4, CDK5R2, ZNF765, MVB12B, NAF1,
HEMK1, R3HDM2, PMM2, AC007040.11, RP11-481L19.3, GOLGA2P11, H2BC7, SLC25A34, MYT1L, SP140L, GUSBP2, TSPAN10, HNRNPA1P76, TAF1A, STK33, SLC71A3P, ZNF969P, MC1R, SRGAP3, VSTM2A, RP11-574E24.3, AC093642.5, FAM90A12, CARD14, CYP4F8,
POLR1HASP, GNB5, PNOC, NBPF9, ATF7, AC025335.1, TUNAR, SYN1, ZCCHC18, AC008132.13, KCNJ10, ZNF774, IQCC, MLLT11, HSD17B2, PARGP1, RP11-274B21.2, SLC5A1, BCRP2, SLC6A19, RP11-402P6.9, KCNN2, WDR90, PARG, RNF166,
NCAN, A1BG, SLC28A2, PTPRVP, ASXL3, ENPP7P5, MOXD2P, LDC1P, DPY19L2P2, SIGLEC10, BMS1P1, CTB-167G5.6, KCP, RP11-574K11.31, RP11-611O2.3, HNRNPA3P3, EMG1, TAOK1, CLCA1, GRIN1, MYOM3, TMEM191C, DPYSL5, CHRNA5, DHX57,
TAF1, ASRGL1, CBFA2T2, RHBDL2, RP11-755J8.1, GTF2IP13, IGSF22, INSL6, NKX6-2, MDS2, NR2E3, TUBB4A, PIK3R6, SYT13, LMAN1L, NKAP, POMT1, RASGRF1, SSTR2, GPR55, TRIM17, RBFOX1, TSPOAP1, MED28, ADGRG5,
LTO1, C4orf50, SPDYE5, VPS26BP1, RPL37AP1, CCDC83, SCG3, MTCO1P53, GFER, RP11-114M5.1, RBMS2P1, RP11-162A23.5, LRRC74BNL, ADIPOR1P2, KLF1, MGAM2, AC104389.2, CHRNB4, SIGLEC11, RHOQP2, DDX51, RPL5P22, CSPG4P10, CROCCP3, FEZF2,
ACP4, RP11-1074O12.1, KCNN3, RP11-17M15.2, RP1-179P9.3, RP11-349N19.2, AC104389.1, CTD-2562G15.2, SFTPB, CTD-3148I10.9, ZC3H10, RRP7A, EVX1, CFAP47, SCN1A, HLA-L, STRIP1, NPHP1, ZNF154, PLA2G4F, RP11-274B21.13, AC105339.1, CTD-2647E9.1, CTNNA2, B3GALT5,
C20orf204, CCDC197, RP11-106M3.2, MUC21, SPECC1L-ADORA2A, NBPF1, ZNF345, LYPD5, RP11-545A16.3, TRIM31, TMEM132D, USP3, TINCR, CECR7, SERTM2, HHATL, TRPV5, RP13-210D15.4, BMS1P12, GFOD3P, ZNF839, ATP6AP1L, RETNLB, GYPB, RP11-885B4.2
